GO term: regulation of G2/MI transition of meiotic cell cycle
Species: Rattus norvegicus
Database: Gene Ontology annotations
Description: Any signaling pathway that modulates the activity of a cell cycle cyclin-dependent protein kinase to modulate the switch from G2 phase to MI phase of the meiotic cell cycle.
Identifier: GO:0110030
Parent terms: is a regulation of meiotic cell cycle phase transition; is a regulation of cell cycle G2/M phase transition
Regulates: regulates G2/MI transition of meiotic cell cycle
Child terms with annotated genes: negative regulation of G2/MI transition of meiotic cell cycle (3); positive regulation of G2/MI transition of meiotic cell cycle (2)
Aspect: biological process
Evidence codes: ISO sequence orthology

Genes annotated directly: involved in, ISO (4):
Usp17l8, Usp17la, Usp17la2, Usp17lh

Further genes annotated to more specific terms (5):
- Pkmyt1 (protein kinase, membrane associated tyrosine/threonine 1)
- Pdik1l (PDLIM1 interacting kinase 1 like)
- Cdc25b (cell division cycle 25B)
- Cdc25a (cell division cycle 25A)
- Stk35 (serine/threonine kinase 35)
